early proximal tubule of capillary loop nephron
Mus musculus, Alliance of Genome Resources curated wild-type expression

Identifier: EMAPA:31544
Parent terms: part of cortical early proximal tubule; part of cortical renal tubule of capillary loop nephron group
Aspect: anatomical structure

Genes expressed here (41):
- Myo15b (myosin XVB): (TS23, RNA in situ)
- Aqp11 (aquaporin 11): (TS23, RNA in situ)
- Ttc36 (tetratricopeptide repeat domain 36): (TS23, RNA in situ)
- Ccnd1 (cyclin D1): (TS23, RNA in situ)
- 0610005C13Rik (RIKEN cDNA 0610005C13 gene): (TS23, RNA in situ); (TS25, RNA in situ)
- Ano1 (anoctamin 1, calcium activated chloride channel): (TS23, RNA in situ)
- Etv4 (ets variant 4): (TS23, RNA in situ)
- Emx2 (empty spiracles homeobox 2): (TS23, RNA in situ)
- Hnf1b (HNF1 homeobox B): (TS23, RNA in situ)
- Hnf4a (hepatic nuclear factor 4, alpha): (TS23, RNA in situ)
- Ccdc86 (coiled-coil domain containing 86): (TS23, RNA in situ)
- Greb1 (gene regulated by estrogen in breast cancer protein): (TS23, RNA in situ)
- Sult1d1 (sulfotransferase family 1D, member 1): (TS23, RNA in situ)
- Elavl1 (ELAV like RNA binding protein 1): (TS23, RNA in situ)
- Susd2 (sushi domain containing 2): (TS23, RNA in situ)
- Ltbp1 (latent transforming growth factor beta binding protein 1): (TS23, RNA in situ)
- Esrra (estrogen related receptor, alpha): (TS23, RNA in situ)
- Sema5a (sema domain, seven thrombospondin repeats (type 1 and type 1-like), transmembrane domain (TM) and short cytoplasmic domain, (semaphorin) 5A): (TS23, RNA in situ)
- Aadac (arylacetamide deacetylase): (TS23, RNA in situ)
- Pou3f3 (POU domain, class 3, transcription factor 3): (TS23, RNA in situ)
- Gm3134 (predicted gene 3134): (TS23, RNA in situ)
- Id2 (inhibitor of DNA binding 2): (TS23, RNA in situ)
- Glyctk (glycerate kinase): (TS23, RNA in situ)
- Dkk1 (dickkopf WNT signaling pathway inhibitor 1): (TS23, RNA in situ)
- Cgref1 (cell growth regulator with EF hand domain 1): (TS23, RNA in situ)
- Casp4 (caspase 4, apoptosis-related cysteine peptidase): (TS23, RNA in situ)
- Cdh6 (cadherin 6): (TS23, RNA in situ)
- Mxi1 (MAX interactor 1, dimerization protein): (TS23, RNA in situ)
- Slc6a13 (solute carrier family 6 (neurotransmitter transporter, GABA), member 13): (TS23, RNA in situ)
- Lhx1 (LIM homeobox protein 1): (TS23, RNA in situ)
- Susd3 (sushi domain containing 3): (TS23, RNA in situ)
- Pax8 (paired box 8): (TS23, RNA in situ)
- Myc (Myc proto-oncogene, bHLH transcription factor): (TS23, RNA in situ)
- Osr2 (odd-skipped related 2): (TS23, RNA in situ)
- Acaa1b (acetyl-Coenzyme A acyltransferase 1B): (TS23, RNA in situ)
- Irx1 (Iroquois homeobox 1): (TS23, RNA in situ)
- Unc5cl (unc-5 family C-terminal like): (TS23, RNA in situ)
- Sall1 (spalt like transcription factor 1): (TS23, RNA in situ)
- Gpr176 (G protein-coupled receptor 176): (TS23, RNA in situ)
- Apom (apolipoprotein M): (TS23, RNA in situ)
- Pipox (pipecolic acid oxidase): (TS23, RNA in situ)
